CTSW (Homo sapiens): relations recorded in curated interaction databases

CTSW interacts with CREB3 (IntAct/BioGRID) [PMID 21516116]; EMX2 (IntAct/BioGRID) [PMID 30021884].